Gene set: Ganglioside GM2 (d18:1/24:0)
Organism: Homo sapiens
Source: Harmonizome dataset HMDB Metabolites of Enzymes
Set type: metabolite
Association: protein-metabolite associations by manual literature curation
Measurement: association by literature curation
Link: http://www.hmdb.ca/metabolites/HMDB04945

Genes (51):
- NEU4 (neuraminidase 4)
- HEXA (hexosaminidase subunit alpha)
- ST8SIA1 (ST8 alpha-N-acetyl-neuraminide alpha-2,8-sialyltransferase 1)
- PIGF (phosphatidylinositol glycan anchor biosynthesis class F)
- PIGV (phosphatidylinositol glycan anchor biosynthesis class V)
- GBGT1 (globoside alpha-1,3-N-acetylgalactosaminyltransferase 1 (FORS blood group))
- CD1D (CD1d molecule)
- PIGZ (phosphatidylinositol glycan anchor biosynthesis class Z (Gwada blood group))
- LBP (lipopolysaccharide binding protein)
- PIGH (phosphatidylinositol glycan anchor biosynthesis class H)
- GM2A (ganglioside GM2 activator)
- GLB1 (galactosidase beta 1)
- B4GALNT1 (beta-1,4-N-acetyl-galactosaminyltransferase 1)
- NPC2 (NPC intracellular cholesterol transporter 2)
- PIGG (phosphatidylinositol glycan anchor biosynthesis class G (EMM blood group))
- PIGS (phosphatidylinositol glycan anchor biosynthesis class S)
- GLTP (glycolipid transfer protein)
- PLEKHA8 (pleckstrin homology domain containing A8)
- PIGN (phosphatidylinositol glycan anchor biosynthesis class N)
- PIGB (phosphatidylinositol glycan anchor biosynthesis class B)
- GPAA1 (glycosylphosphatidylinositol anchor attachment 1)
- PIGO (phosphatidylinositol glycan anchor biosynthesis class O)
- B3GALT5 (beta-1,3-galactosyltransferase 5)
- NEU3 (neuraminidase 3)
- CD1A (CD1a molecule)
- LCT (lactase)
- HEXB (hexosaminidase subunit beta)
- PIGP (phosphatidylinositol glycan anchor biosynthesis class P)
- CD1B (CD1b molecule)
- PIGA (phosphatidylinositol glycan anchor biosynthesis class A)
- GBA2 (glucosylceramidase beta 2)
- PIGM (phosphatidylinositol glycan anchor biosynthesis class M)
- PIGT (phosphatidylinositol glycan anchor biosynthesis class T)
- B3GNT5 (UDP-GlcNAc:betaGal beta-1,3-N-acetylglucosaminyltransferase 5)
- PLEKHA8P1 (pleckstrin homology domain containing A8 pseudogene 1)
- PIGX (phosphatidylinositol glycan anchor biosynthesis class X)
- B3GALT4 (beta-1,3-galactosyltransferase 4)
- PIGC (phosphatidylinositol glycan anchor biosynthesis class C)
- PIGW (phosphatidylinositol glycan anchor biosynthesis class W)
- NEU2 (neuraminidase 2)
- ST3GAL5 (ST3 beta-galactoside alpha-2,3-sialyltransferase 5)
- GLTPD2 (glycolipid transfer protein domain containing 2)
- CPTP (ceramide-1-phosphate transfer protein)
- CD1C (CD1c molecule)
- PIGQ (phosphatidylinositol glycan anchor biosynthesis class Q)
- PIGK (phosphatidylinositol glycan anchor biosynthesis class K)
- PIGL (phosphatidylinositol glycan anchor biosynthesis class L)
- PIGU (phosphatidylinositol glycan anchor biosynthesis class U)
- NEU1 (neuraminidase 1)
- PIGY (phosphatidylinositol glycan anchor biosynthesis class Y)
- CD1E (CD1e molecule)
